GO term: dolichyl monophosphate biosynthetic process
Species: Schizosaccharomyces pombe
Database: Gene Ontology annotations
Description: The chemical reactions and pathways resulting in the formation of dolichyl monophosphate, a phosphorylated dolichol derivative.
Identifier: GO:0043048
Synonyms: dolichyl monophosphate anabolism; dolichyl monophosphate biosynthesis; dolichyl monophosphate formation; dolichyl monophosphate synthesis
Parent terms: is a phospholipid biosynthetic process
Aspect: biological process
Evidence codes: IBA biological aspect of ancestor; IDA direct assay; IEA electronic annotation; ISO sequence orthology

Genes annotated directly (4):
- sec59 (dolichol kinase Sec59): involved in, IBA
- rer2 (cis-prenyltransferase): involved in, IDA PMID:25066056; IBA; IEA
- dfg10 (steroid dehydrogenase): involved in, IEA; ISO; IBA
- nus1 (ditrans,polycis-decaprenylcistransferase): involved in, IDA PMID:25066056; IEA; IBA
